Organism: Mus musculus
Source: Gene Ontology annotations
Aspect: biological process
Evidence codes: IEA electronic annotation; IMP mutant phenotype; ISO sequence orthology

Genes annotated directly (7):
- Edn1 (endothelin 1): involved in, IMP (part of heart development) PMID:24875861
- Ednra (endothelin receptor type A): involved in, IMP (part of heart development) PMID:24875861
- Phox2a (paired-like homeobox 2a): acts upstream of or within, IMP PMID:21068058 | involved in, IEA
- Phox2b (paired-like homeobox 2b): acts upstream of or within, IMP PMID:21068058 | involved in, IMP PMID:10360575; IEA
- Slitrk1 (SLIT and NTRK-like family, member 1): acts upstream of or within, IMP PMID:36085162
- Sox11 (SRY (sex determining region Y)-box 11): involved in, IMP PMID:20147379; ISO; IEA
- Sox4 (SRY (sex determining region Y)-box 4): involved in, IMP PMID:20147379

Further genes annotated to more specific terms (4):
Ascl1, Insm1, Rnf220, Zc4h2

GO term: noradrenergic neuron differentiation
The process in which a relatively unspecialized cell acquires specialized features of an noradrenergic neuron, a neuron that secretes noradrenaline.
Identifier: GO:0003357
Synonyms: norepinephrine secreting neuron differentiation
Parent terms: is a neuron differentiation
Child terms with annotated genes: noradrenergic neuron development (5); noradrenergic neuron fate commitment (1)
